Signature: Breast_Pothuri10_811genes
Species: Homo sapiens
Database: GeneSigDB
Description: Supplemental Table S4.  Genes differentially expressed in ovarian cystic epithelium compared to ovarian surface epithelium. \FC(C)\" refers to the fold-change in ovarian cystic epithelium compared to "
Tissue: Ovarian
Study organism: Human
Platform: affy_U133A
Source paper: PMID 20436685, ST4-11

Genes (797):
ABCA5, ABCE1, ABHD11, ABI1, AC004381.6, AC073610.1, AC092653.5, AC093734.1, ACACA, ACAN, ACE2, ACSM3, ACTN3, ACVR2B, ADAM22, ADAM23, ADAM28, ADAMTS5, ADCY1, ADGRG1, ADGRG2, AGBL3, AGK, AGO2, AGPAT5,
AK2, AKAP8, AKR1C3, AL139022.1, AL590708.1, AL603926.1, ALAS1, ALG13, ALG6, AMBRA1, AMT, ANK3, ANKRA2, ANKRD6, ANP32A, ANXA11, AP1S2, AP3S1, APBB2, APLP2, APOC1, APOE, APPBP2, APPL2, AQP3,
ARFGEF2, ARGLU1, ARHGAP12, ARHGAP19, ARHGAP22, ARHGAP8, ARHGEF9, ARID4B, ARMCX5, ARPC2, ARSJ, ASAP2, ASH2L, ASPM, ASPN, ASRGL1, ASTN2, ATP2C1, ATP5MC2, ATP6V0E2, ATXN3, ATXN7L3B, AUTS2, BAALC, BANK1,
BAZ2A, BCAS3, BCKDHB, BCL11A, BCL11B, BCL2L1, BCL2L13, BHMT, BICD1, BID, BIN1, BIRC5, BLOC1S1, BLTP3B, BMX, BOP1, BPNT2, BSDC1, BTG3, BUB3, BX004987.4, C11ORF48, C14orf132, C17ORF84, C1QA,
C2CD2, C3orf36, C5orf22, CA1, CA12, CACNA1I, CALHM2, CAMSAP2, CAMTA1, CAPN2, CASC3, CASP10, CAT, CBLL1, CCDC181, CCDC87, CCL18, CCNE1, CCNJ, CCT3, CCT6B, CD44, CD52, CDC14A, CDC14B,
CDC40, CDC42BPA, CDC7, CDC73, CDK7, CDS1, CELF1, CELSR1, CELSR2, CEP112, CEP162, CEP350, CEP57, CES3, CFAP45, CFHR4, CHMP3, CHRNB2, CHST3, CIRSR, CISD1, CLASP2, CLCN3, CLCN4, CLDN4,
CLEC7A, CLINT1, CLMN, CLN5, CNTRL, COA1, COL21A1, COPS3, COX16, COX19, CP, CPD, CPM, CPSF6, CRCP, CREBBP, CREBZF, CRISP2, CRISP3, CRLF3, CRTAC1, CRYBB1, CRYBG1, CRYZL1, CSNK2A2,
CST5, CTC-338M12.4, CTNND1, CUEDC1, CUEDC2, CUL4A, CYB5A, CYLD, CYP17A1, DBI, DCAF16, DCDC2, DCLK1, DDAH1, DDX19A, DDX31, DDX52, DDX54, DENND2D, DENND4B, DEPTOR, DFFB, DGCR8, DGKD, DHCR24,
DLC1, DLEU1, DLG1, DLK1, DLX2, DNAH7, DNAJB12, DNAJC6, DNMBP, DOCK1, DOK1, DOK5, DPH5, DSP, DUS4L, DXO, DYM, DYNC2I1, E2F5, EDA2R, EEF1B2P3, EFHC2, EHBP1, EHF, EIF1AX,
EIF2AK1, EIF4EBP2, EIF4EBP3, ELF3, ELP4, EML2, EPCAM, EPHX2, EPS8L2, ERBB4, ERP29, ERP44, ESR1, ETHE1, EXOC1, EXOC7, EXOSC7, EXPH5, EXT2, EZH2, FADS2, FAIM, FAM107A, FAM111A, FAM13A,
FAM163A, FAM171A1, FANCC, FARP1, FBXO38, FER, FKBP15, FKBP1A, FNDC3A, FOLR1, FOXJ3, FRMPD4, FRY, FUT4, FUT8, FUT9, FXYD2, GAB1, GABBR2, GABRE, GAD1, GALNT1, GALNT12, GAPDH, GAPVD1,
GARRE1, GCLC, GDF11, GEMIN8, GFPT1, GGA2, GIMAP5, GK, GLS, GNA11, GNAL, GNE, GNLY, GPLD1, GPR183, GPR37, GPR63, GRM8, GRSF1, GSE1, GSTA1, GSTA3, GTPBP3, GTPBP6, H2AC25,
HADH, HCG4, HDHD5, HEATR3, HIF1AN, HIVEP2, HJURP, HLA-DMB, HLX, HMGA2, HMGN5, HMMR, HNRNPA1, HNRNPD, HNRNPDL, HOXD13, HPS6, HRH1, HSD17B3, HSD17B6, HSD3BP2, HSDL2, HSP90AA1, HTATIP2, HTN3,
ICE1, IDS, IFT74, IFT81, IGF2R, IL7R, INHBB, INSIG1, INSL3, INTS6, IPO4, IPO5, IPO7, IPO9, IRF6, IRF8, IRS1, ISCA1, JPT2, KAT5, KATNB1, KCNMA1, KCNMB2, KCNN4, KCNQ1,
KCTD14, KDM5A, KIAA0040, KIF13B, KIZ, KLHL20, KLHL27, KLHL4, KPNB1, KRAS, L3MBTL1, LAMB2, LAMC1, LAMC2, LANCL2, LARP4B, LARP6, LARS1, LCN2, LGR5, LILRB2, LMTK1, LRBA, LRIG1, LRRC8B,
LSG1, LSM12, LSM4, LUC7L3, LY86, LYPD1, LYPLA2, MACIR, MACROH2A1, MAGI2, MAK, MAML1, MAP2K1, MAP6D1, MAP7, MAPK1, MAPK9, MARCHF3, MARK1, MATK, MBD1, MBNL1, MBOAT2, MCAM, MCCC2,
MCM3, MCM5, MCMBP, MDM2, MECOM, MED14, MED25, MED9, MEF2C, MEIS1, METTL5, MFAP3L, MFAP5, MFHAS1, MGAT3, MIA3, MIER2, MINDY3, MLF1, MLLT3, MMP7, MNS1, MON2, MPST, MRNIP,
MRPL57, MRPS16, MS4A6A, MSRA, MTARC2, MTERF1, MTF2, MTHFSD, MTM1, MTMR3, MTMR4, MYB, MYEF2, MYH9, MYL10, MYO5C, MYOF, NASP, NAV2, NBAS, NBPF15, NBR2, NCALD, NCK2, NCOA2,
NCOA3, NCOA6, NCR3, NDRG4, NDST1, NEXN, NFATC1, NIP7, NKTR, NOL9, NOX1, NPEPPS, NUDT4, NUP205, NUP210, NUP37, NXF2B, OAS2, OCA2, OFD1, OGDHL, OGT, OLFML2B, OR2H1, ORAI2,
ORAI3, OSGEP, OTUB1, OVGP1, OXTR, P3H3, PAIP1, PAK2, PAK3, PALM2AKAP2, PAM, PAPSS2, PARP11, PAX8, PBK, PC, PCDHA9, PCGF3, PCID2, PCNP, PCNT, PCSK6, PDCD6, PDE8A, PDLIM4,
PDSS2, PEA15, PELI2, PEX7, PFKFB3, PFN2, PGGHG, PHC1, PHC3, PHF24, PIEZO1, PIEZO2, PIH1D1, PIK3CG, PIK3R1, PILRB, PKD2L1, PKIA, PKN1, PKNOX1, PKP4, PLAA, PLAU, PLCL1, PLXNC1,
PMVK, PNPLA4, POF1B, POLD3, POLDIP3, POLE3, POLR3F, POSTN, POU5F1B, PPBPP2, PPFIBP2, PPIF, PPM1A, PPP2R3C, PRC1, PRDM4, PRKACB, PRKX, PRPF19, PRPF40A, PRPF6, PRPS1, PRPSAP1, PRSS22, PSMB10,
PSMD5, PSPC1, PTAFR, PTP4A1, PTPN4, PUM1, PVR, PVRIG, PVT1, PWP1, PXDN, RAB22A, RACGAP1, RAD17, RAG2, RAI2, RAP2B, RARS1, RASGRP1, RB1CC1, RBBP6, RBM10, RBM26, RCL1, REPIN1,
REST, RETREG2, RGPD8, RGS1, RHCG, RHOG, RIBC2, RMC1, RMI1, RNF130, RNF43, RNU1-1, RP11-313D6.4, RP11-405O10.2, RP11-468E2.1, RP11-592N21.1, RP11-65F13.1, RP13-672B3.2, RP3-507I15.1, RP6-149D17.1, RPA2, RPF1, RPGR, RPLP0, RPS14,
RPS20, RRS1, RTN3, RUFY3, RYK, S100A13, S100A14, S1PR1, SCGB1D2, SCN2B, SCNM1, SEC23B, SEC24A, SEPTIN11, SEPTIN8, SETBP1, SETD2, SETX, SF3B1, SF3B3, SGCB, SGPL1, SHQ1, SI, SIDT1,
SIRT1, SLAMF8, SLC12A2, SLC25A13, SLC25A36, SLC31A1, SLC33A1, SLC35F2, SLC4A8, SLC60A2, SLC67A2, SLC7A1, SLITRK5, SMAD1, SMARCA4, SMS, SNAPC1, SNORA3A, SNORA65, SNX11, SOCS5, SORD, SORL1, SORT1, SOX2,
SOX3, SOX9, SP110, SPA17, SPCS3, SPDL1, SPG7, SPHAR, SPHK2, SPON1, SPTSSA, SRGAP3, SRPK1, SRSF1, SRSF10, SRSF8, SSPN, SSR3, SSRP1, SSX4B, ST3GAL6, ST6GALNAC2, ST8SIA1, ST8SIA2, STARD13,
STK24, STUM, SULT1C2, SUPT20H, SYK, SYNCRIP, SYNRG, TARDBP, TBC1D30, TBCC, TBCD, TBP, TBX2, TBXA2R, TCAF1, TCF3, TECPR2, TEF, TFAM, TFDP2, TFPI, TGDS, THADA, THEM6, THEMIS2,
TKT, TLN1, TLR7, TMCO6, TMPRSS3, TNC, TNFRSF1B, TOP2A, TOP3A, TOP3BP1, TOR1A, TPP2, TPRKB, TPST2, TRAPPC11, TRAPPC12, TRIM13, TRIM16L, TRIM22, TRMT1, TRPC6, TSNAXIP1, TSTD2, TTC28, TTC4,
TTLL5, TUBBP5, TUBGCP3, TUT4, TXN2, TYK2, TYMS, TZMP1, UBAP1, UBE2B, UBE3A, UCP2, UFL1, UGT2B28, UNC45A, UNC5B, UQCRC1, URB1, USO1, USP14, USP46, USP48, UST, VCAM1, VCP,
VDAC1, VEGFA, VEGFC, VIPR2, VPS13B, WAPL, WDR13, WDR45B, WDR47, WFDC1, WFDC2, WIPF1, XRCC4, XYLT1, YEATS4, YES1, YME1L1, ZBBX, ZBED2, ZBED5, ZBED8, ZC3H4, ZFP30, ZFTRAF1, ZFYVE16,
ZMYM1, ZMYM2, ZMYM4, ZMYND8, ZNF136, ZNF14, ZNF148, ZNF204P, ZNF267, ZNF277, ZNF292, ZNF350, ZNF354A, ZNF443, ZNF451, ZNF506, ZNF556, ZNF573, ZNF652, ZNHIT6, ZSCAN12, ZSCAN9
